# Bilateria

Organism: Mus musculus
Source: miEAA, MirGeneDB node locus precursor

microRNAs (7):
mmu-mir-182 mmu-mir-183 mmu-mir-184 mmu-mir-210 mmu-mir-31 mmu-mir-375 mmu-mir-96
